# lateral part of CoP

Organism: Mus musculus (genes given as human orthologs)
Source: Harmonizome dataset Allen Brain Atlas Adult Mouse Brain Tissue Gene Expression Profiles
Set type: tissue
Association: gene-tissue associations by differential expression of gene across tissues
Measurement: gene expression by in situ hybridization

High expression (188):
BTN2A2, DSG4, ADRA2B, FFAR3, PSD4, RLN1, BCL10, SREK1, AGXT2, RFX6, CXCL6, ZNF606, SLCO4C1, C2orf81, SPO11, ZNF726, FCRL1, PAX3, SERPINI2, TNF, PDS5A, DIP2C, LAPTM5, SYS1, DNAAF19,
TMPRSS3, COLEC10, FXYD3, NUDT13, ADGB, SPDEF, SP1, LSG1, DDX31, RETSAT, UGDH, NAGLU, REG1B, CFAP96, IL10, SHE, CDC23, NDUFS3, CDH24, USH2A, PPIE, SUCLG2, TBC1D22A, ZNF205, PCGF5,
ZNF226, RASL10A, GTSF1, CHORDC1, IFT43, UBQLNL, CLP1, NSF, ZBBX, MCM6, ZNF467, BTBD16, CYP7B1, MARCHF11, RPL27, TRIM55, RNF141, BZW1, ST18, KRTDAP, GSTCD, INVS, RPL17, HOATZ, LCT,
TAF4B, OPLAH, DDX41, TST, SF3A3, CD2, NSUN7, RASSF1, STK32B, DGKA, ST3GAL6, ABCC4, HTR4, INAVA, RWDD3, KRT5, GPR160, MIB2, VPS45, LMTK3, TTPA, BPIFA3, COL16A1, MYO15A, PDE6C,
CTSA, NFKB2, CIITA, SLC25A42, SPP2, CA3, DDX28, METTL15, MFSD1, SARS2, CHRNA3, RELCH, TDO2, BBS10, IFT122, F2RL2, TTC4, ZNF496, FBXO47, BPTF, SCRT2, SPAG8, KIAA0232, SPACA9, FBXO25,
CFAP141, MECP2, CHCHD3, OR6N1, CDC40, DSP, NLRC5, PRSS45P, GPBP1, ELP1, PPP1R11, MED17, TTN, KRT81, PROS1, NPR2, CARMIL1, RSL1D1, LYG2, CDH19, PIK3R6, LRR1, ZNF799, TNFAIP6, CFH,
ESRRB, CLVS2, RAB11A, ZBTB10, AJUBA, TUFM, TTLL10, CRLF1, B3GAT3, CXXC1, PKIB, VWA3B, RPRD1A, ZNF560, LYST, JAG1, AXDND1, SLC66A2, DPT, KCNJ11, WIPI1, DCPS, SAFB2, TAB2, SLC5A12,
GLIS3, ZBTB17, CLCF1, TRPC6, LOC152586, ARSJ, ZNF175, NR0B1, SLC4A7, WWTR1, MTHFD1, RNF122, SIN3B

Low expression (176):
PKP3, FBP2, CCL22, NXPE4, NCAPG, FAM76B, ZCCHC4, ADM, CD320, FGF6, SLC45A2, TNFRSF8, ZRANB3, SERPINA5, NME8, NUAK1, CEP152, MMP3, OR11L1, SLC35F6, MUC13, CEP70, TLR1, TMEM117, RCC1L,
TIMD4, EPX, SMYD1, ALPK2, GCNT1, RBM44, CENPH, AP3S2, CREB3L3, NIPSNAP3A, MEPE, UNC119B, SRPX, CDCA2, PLCE1, PRDX4, NBEAL2, TRMT10A, INTS9, ABCC6, ABHD2, SPATA31G1, ALDH1L2, MMP20, TAS2R13,
TLR8, TM6SF1, ANXA4, PLA2G2C, NRAS, POLD2, MCRS1, FOXA3, EPB41L5, TRDMT1, SLC2A10, B3GNT8, GNMT, GASK1A, P2RX3, NSMCE1, GRIN3B, IL17F, ZNF446, ZBTB22, OTOL1, BTN1A1, SYNGR4, GHDC, DERA,
NUF2, FKBP11, MS4A6A, IPMK, SP7, CFAP68, POLR1F, ARPC2, NLRC3, APCS, NAPEPLD, ALKBH1, PRKAB1, SCAMP4, APOF, BLOC1S3, BRPF3, BCORL1, GMDS, STXBP2, TRIM27, SEMA3A, CPNE2, GABRA6, PLBD1,
IZUMO1R, DHH, PON3, DIO3, NTN1, TEX261, JAML, TEX22, CREB3L2, CNTD1, ANXA7, FOXD4, RNF222, EHF, GLMP, BTLA, CHRM4, UBA7, MNX1, LDLRAD3, CCDC54, FGF19, PCDHGA2, AGRP, OTUD4,
L3HYPDH, CXCL16, DOCK5, TMEM69, ZBP1, HOMER2, ZDHHC13, ACACB, ART3, TSSK3, CCT6B, B3GNT4, HSD17B14, MGMT, KCNQ4, EPS8L3, HARS1, RAB3B, UBE2D2, INSRR, DNAJC16, PCDHA6, PCMTD1, ACADS, BCHE,
CAV2, HSCB, ANTXRL, CDC6, WNT4, ZNF208, UPP2, CNR2, AKR1C3, PGD, CDCA7, KIF12, MSGN1, GOLGA4, CFAP20, TXN, NIBAN1, METRNL, TAS1R1, HTR3A, KCNK4, MUCL3, PEBP4, TLR5, SLC16A8,
CRHR2
